Phenotype: resistance to enzymatic treatment: decreased
Species: Candida albicans SC5314
Database: Candida Genome Database phenotype annotations
Description: The level of resistance to treatment with enzymes.

Genes whose perturbation gives this phenotype (14):
- CST20 (mitogen-activated protein kinase kinase kinase kinase): null, homozygous diploid, classical genetics, beta-1-glucanase PMID:16467475
- CHS3 (chitin synthase): null, homozygous diploid, classical genetics, beta-glucuronidase PMID:7479842
- MKC1 (mitogen-activated serine/threonine-protein kinase): null, homozygous diploid, classical genetics, glusulase PMID:7891715; null, heterozygous diploid, classical genetics, glusulase, phenotype is intermediate between that of wild type and the homozygous null mutant PMID:7891715
- SSR1 (Ssr1p): null, homozygous diploid, classical genetics, zymolyase PMID:12904553; overexpression, heterozygous diploid, classical genetics, zymolyase PMID:12904553
- PGA26 (Pga26p): null, homozygous diploid, classical genetics, endo-beta-1,3-glucanase (zymolyase) PMID:21439008
- GPI7 (mannose-ethanolamine phosphotransferase): null, homozygous diploid, classical genetics, cell wall lytic enzymes PMID:12101300
- INP51 (phosphoinositide 5-phosphatase): null, homozygous diploid, classical genetics, zymolyase PMID:18957583
- IRS4 (Irs4p): null, homozygous diploid, classical genetics, zymolyase PMID:16151204
- PBS2 (mitogen-activated protein kinase kinase): null, homozygous diploid, classical genetics, zymolyase PMID:15817773
- MNN2 (Mnn2p): null, homozygous diploid, classical genetics, glucanase PMID:16467465
- MNN9 (mannosyltransferase complex subunit): null, homozygous diploid, classical genetics, glucanase PMID:10601199; null, homozygous diploid, classical genetics, exochitinase PMID:10672182
- SSU81 (osmosensor): null, homozygous diploid, classical genetics, zymolyase PMID:19542310
- PMT1 (dolichyl-phosphate-mannose-protein mannosyltransferase): null, homozygous diploid, classical genetics, exochitinase PMID:10672182
- MSB2 (Msb2p): null, homozygous diploid, classical genetics, zymolyase PMID:19542310
